Organism: Homo sapiens
Source: Enrichr library ARCHS4 TFs Coexp
Set type: genes whose expression correlates most with the named gene across public RNA-seq samples
Resource: http://amp.pharm.mssm.edu/archs4

Genes (299):
RUFY3 RP11-447H19.4 KLC1 BARHL1 GPR150 CRIPAK TIMM44 TTYH1 ADAMTS3 SEPTIN11 FRMD4A MEIS3 IGFBP2 VIM TSPAN11 BASP1 DPYSL3 LIFR GRIPAP1 ABHD14A SEL1L2 PCDH19 PLPPR3 LIN9 REEP2
BTBD17 NETO2 FAM171A2 MAP2 EXTL3 YWHAE ZNF80 NONO QKI ARHGAP21 SPRY1 KIF1B POU3F2 IQCE CACNA1H CEP112 SEMA5B RFX4 HSFX2 CTD-3066C23.1 COX4I1P2 KCNE2 APC2 FSCN1 INSIG2
TSPAN18 DPYSL5 CROCCP3 ZNF358 MID1 MAP6 TCF12 NPAS3 CRIP2 LLGL1 MDK NEFL RP4-635A23.4 MARCKSL1 CACNG7 ADAMTS7 HSDL1 MEGF10 SBK1 NDFIP1 TNPO1 ABHD1 RP11-432M8.17 NTN5 EN2
VANGL2 ENO1P2 ZNF532 PRDM12 SDK2 PCDHB10 ST6GALNAC5 TUSC2 CRABP1 ZNF618 LSS TBCAP2 OPRK1 YJEFN3 CDKN1C ODC1 WLS TTYH3 CACHD1 NIPSNAP1 TMEM8B RCOR2 PGK1 DCHS1 TUBB2B
MYH10 ALKAL2 ADGRG1 RP11-768G7.1 BRD4 AUTS2 GPM6B LYPD6B RCN1 AC000041.8 AC129778.2 NACAD POU3F3 RPS6P7 CYTH2 CTNND2 COL26A1 ZNF219 TMEFF1 SEMA6A SLC18A3 PLXNA2 TMEM47 DYNLL2 AGPAT4
TUBA1A PCDHA11 KIF21A IRX2 NR2F1 SPRY2 TENM3 LRP4 MAP4K4 MYEF2 ADGRL2 B4GALNT4 ID3 SDC3 DLG5 ELMOD1 GALR1 DENND2A CRB2 CDC34 SEPTIN2 BOC GNB1 UCHL1 TIPE3
DPYSL4 COL1A2 ROBO1 MAGED4B IL17RD PSRC1 NOS1AP NES MTCL1 KLHL17 ARGFXP2 RASSF8 ARVCF CDH20 LRRC55 RCN2 DBN1 SCRN1 FAM222B PCDHGB7 PXDNL EFNB1 DCLK1 FGFBP3 NCKAP5
SPRY4 ELAVL3 SSNA1 TUBB2A NKAIN3 NTRK2 ERH PPP2R5B RNF212 PTPRG NOVA1 DDR1 FGF11 PCDHGB6 ZNF423 GRIN2D CDH4 KLHL25 DISP3 PEG10 BNIP3 SDK1 PARD3B COL4A2 MOV10L1
AP001052.1 NEO1 UNC5C GPM6A EDNRB NHLH2 PHF13 EFNB2 JAM3 CD276 MRFAP1 LHX1 PEA15 GID4 CBARP DNAL4 SYT11 SH3GL1 TUBB3 CTNNBIP1 PCDHA6 HS6ST1 GTF2IP1 ATOH8 AFAP1
WSCD1 SPRED1 MATCAP1 PTN RP11-529H20.3 CYP26C1 ITSN1 FAM219A TRIM48 KDELR1 IGF2BP2 P2RX6P SMARCA4 FGFR1 POU3F4 PTX3 CELSR2 TMEM200C CNN3 PTPRD SRSF11 SLC2A1 GDF10 PTPRS SOX1
RP11-147I11.1 GRID1 CBX2 FZD3 PCDHB2 RGMB RACK1 C2CD4C CHST3 FAM171A1 ACACA LRRN1 AFDN COTL1 CENPV ENOX1 CNTFR DCLK2 CYTH3 RHBDL3 ACTG1 EPB41L5 LPL APP RP11-478C6.4
CNPY1 GRIA1 RGMA ARHGEF39 PCDH10 CDH2 TRIB2 LRIG1 IMMT CDON IGFBPL1 CRISPLD1 ZIC1 LRRC4B CELF5 C1orf226 CNTN2 MLLT1 SOX21 GLI2 HMGN1 SRGAP3 IRX1 PTMS

Gene set: GBX2 human tf ARCHS4 coexpression
